# Childhood Acute Lymphoblastic Leukemia

Organism: Homo sapiens
Source: DisGeNET, curated associations
Class: Neoplastic Process

Associated genes (52):
- CDKN2A (cyclin dependent kinase inhibitor 2A): score 0.60; CTD, GENOMICS_ENGLAND; 2 papers
- IKZF1 (IKAROS family zinc finger 1): score 0.60; CTD, GENOMICS_ENGLAND; 1 papers
- NBN (nibrin): score 0.57; CTD, UNIPROT; 0 papers
- ABL1 (ABL proto-oncogene 1, non-receptor tyrosine kinase): score 0.40; CTD; 2 papers
- BCR (BCR activator of RhoGEF and GTPase): score 0.40; CTD; 0 papers
- RUNX1 (RUNX family transcription factor 1): score 0.40; CTD; 1 papers
- CEBPE (CCAAT enhancer binding protein epsilon): score 0.40; CTD; 1 papers
- NQO1 (NAD(P)H quinone dehydrogenase 1): score 0.40; CTD; 2 papers
- ETV6 (ETS variant transcription factor 6): score 0.40; CTD; 1 papers
- FLT3 (fms related receptor tyrosine kinase 3): score 0.40; CTD; 0 papers
- KMT2A (lysine methyltransferase 2A): score 0.40; CTD; 2 papers
- MTHFR (methylenetetrahydrofolate reductase): score 0.40; CTD; 1 papers
- PAX5 (paired box 5): score 0.40; CTD; 1 papers
- ABCB1 (ATP binding cassette subfamily B member 1): score 0.40; CTD; 1 papers
- TCF3 (transcription factor 3): score 0.40; CTD; 1 papers
- TP53 (tumor protein p53): score 0.40; CTD; 1 papers
- XRCC1 (X-ray repair cross complementing 1): score 0.40; CTD; 1 papers
- CRLF2 (cytokine receptor like factor 2): score 0.40; CTD; 1 papers
- ARID5B (AT-rich interaction domain 5B): score 0.40; CTD; 2 papers
- TAL1 (TAL bHLH transcription factor 1, erythroid differentiation factor): score 0.39; CTD; 0 papers
- SLC19A1 (solute carrier family 19 member 1): score 0.38; CTD; 1 papers
- MTRR (5-methyltetrahydrofolate-homocysteine methyltransferase reductase): score 0.37; CTD; 1 papers
- NAT2 (N-acetyltransferase 2): score 0.36; CTD; 1 papers
- HLF (HLF transcription factor, PAR bZIP family member): score 0.36; CTD; 1 papers
- NOTCH1 (notch receptor 1): score 0.36; GENOMICS_ENGLAND; 1 papers
- CYP2E1 (cytochrome P450 family 2 subfamily E member 1): score 0.35; CTD; 1 papers
- FPGS (folylpolyglutamate synthase): score 0.35; CTD; 1 papers
- NT5C2 (5'-nucleotidase, cytosolic II): score 0.35; CTD; 1 papers
- CASP8 (caspase 8): score 0.34; CTD; 1 papers
- P2RY8 (P2Y receptor family member 8): score 0.34; CTD; 1 papers
- EPHX1 (epoxide hydrolase 1): score 0.33; CTD; 1 papers
- ERG (ETS transcription factor ERG): score 0.33; CTD; 1 papers
- NUP214 (nucleoporin 214): score 0.33; CTD; 0 papers
- RB1 (RB transcriptional corepressor 1): score 0.32; CTD; 1 papers
- NSD2 (nuclear receptor binding SET domain protein 2): score 0.32; CTD; 1 papers
- FBXW7 (F-box and WD repeat domain containing 7): score 0.32; GENOMICS_ENGLAND; 0 papers
- PAG1 (phosphoprotein membrane anchor with glycosphingolipid microdomains 1): score 0.32; CTD; 1 papers
- DUX4 (double homeobox 4): score 0.32; CTD; 1 papers
- CDK6 (cyclin dependent kinase 6): score 0.31; CTD; 1 papers
- HOXD4 (homeobox D4): score 0.31; CTD; 1 papers
- IDH1 (isocitrate dehydrogenase (NADP(+)) 1): score 0.31; CTD; 1 papers
- IKZF3 (IKAROS family zinc finger 3): score 0.31; CTD; 1 papers
- ARNT (aryl hydrocarbon receptor nuclear translocator): score 0.30; CTD; 1 papers
- CYP1A2 (cytochrome P450 family 1 subfamily A member 2): score 0.30; CTD; 1 papers
- CYP1B1 (cytochrome P450 family 1 subfamily B member 1): score 0.30; CTD; 1 papers
- CYP2C8 (cytochrome P450 family 2 subfamily C member 8): score 0.30; CTD; 1 papers
- GNB1 (G protein subunit beta 1): score 0.30; CTD; 0 papers
- HCK (HCK proto-oncogene, Src family tyrosine kinase): score 0.30; CTD; 1 papers
- TAL2 (TAL bHLH transcription factor 2): score 0.30; CTD; 0 papers
- VPREB1 (V-set pre-B cell surrogate light chain 1): score 0.30; CTD; 1 papers
- IKZF2 (IKAROS family zinc finger 2): score 0.30; CTD; 1 papers
- PRDM14 (PR/SET domain 14): score 0.30; CTD; 1 papers

UMLS: C0023452
